GO term: paracellular tight junction channel activity
Species: Canis lupus familiaris
Database: Gene Ontology annotations
Description: Enables size- and charge-selective transport of solutes through a tight junction barrier paracellularly, across the epithelium.
Identifier: GO:0160187
Synonyms: claudin pore
Parent terms: is a transporter activity
Aspect: molecular function
Evidence codes: IBA biological aspect of ancestor; IEA electronic annotation; ISS sequence or structural similarity

Genes annotated directly (2):
- CLDN10 (claudin 10): enables, IBA
- CLDN2 (claudin 2): enables, IBA; IEA; ISS

Genes annotated directly: enables, IBA; IEA (4):
CLDN17, CLDN16, CLDN19, CLDN15
